Organism: Homo sapiens
Source: Harmonizome dataset Sanger Dependency Map Cancer Cell Line Proteomics
Set type: cell line
Association: gene-cell line associations by differential expression of genes across cell lines
Measurement: protein expression by mass spectrometry

Higher abundance (99):
AAAS AATF ABT1 ADAR ALYREF ATP1B3 BMS1 BOP1 BRI3BP BSG C20orf204 DCAF13 DDX21 DDX31 DDX47 DHX33 DHX9 DKC1 EFTUD2 EGFR EHMT2 EIF4A3 EMG1 ESF1 FBL
GLYR1 HEATR1 HNRNPA2B1 HNRNPH3 HNRNPL HNRNPM IGF1R ILF2 ILF3 IMP3 IMP4 ITGA6 JUNB KNG1 KRI1 KRR1 LAS1L LOC105369345 MDC1 MYBBP1A NAT10 NEO1 NIP7 NKRF NOL10
NOL11 NOL6 NOP10 NOP2 NOP56 NVL PELP1 PKMYT1 POLR2F POLR3K POP1 PPAN PPHLN1 PRPF38A PTBP1 PTBP3 RBM12B RBM19 RCL1 REXO4 RRP1 RRP15 RRP7A RRP9 RRS1
RSL1D1 RSL24D1 SAP18 SLC3A2 SLC4A7 SLC7A5 SON SPCS3 SRSF7 SRSF9 SURF6 TBL3 TOP1 TRA2B UTP15 UTP18 WDR12 WDR18 WDR36 WDR43 WDR5 WIZ YES1 ZC3HAV1L

Lower abundance (100):
- NIF3L1 (NGG1 interacting factor 3 like 1)
- HABP4 (hyaluronan binding protein 4)
- EIF2D (eukaryotic translation initiation factor 2D)
- ARL3 (ARF like GTPase 3)
- PSMA7 (proteasome 20S subunit alpha 7)
- PPP1R14B (protein phosphatase 1 regulatory inhibitor subunit 14B)
- PNO1 (partner of NOB1 homolog)
- FTO (FTO alpha-ketoglutarate dependent dioxygenase)
- SIRT1 (sirtuin 1)
- PRCC (proline rich mitotic checkpoint control factor)
- PDS5A (PDS5 cohesin associated factor A)
- ADH5 (alcohol dehydrogenase 5 (class III), chi polypeptide)
- RNMT (RNA guanine-7 methyltransferase)
- ACTA2 (actin alpha 2, smooth muscle)
- SEC23IP (SEC23 interacting protein)
- CWF19L1 (CWF19 like cell cycle control factor 1)
- PPP1R8 (protein phosphatase 1 regulatory subunit 8)
- TMEM119 (transmembrane protein 119)
- LZIC (leucine zipper and CTNNBIP1 domain containing)
- PSMB1 (proteasome 20S subunit beta 1)
- PPP2CA (protein phosphatase 2 catalytic subunit alpha)
- FAHD2A (fumarylacetoacetate hydrolase domain containing 2A)
- NUBP1 (NUBP iron-sulfur cluster assembly factor 1, cytosolic)
- SNX6 (sorting nexin 6)
- USP47 (ubiquitin specific peptidase 47)
- DDA1 (DET1 and DDB1 associated 1)
- C1orf52 (chromosome 1 open reading frame 52)
- EIF3C (eukaryotic translation initiation factor 3 subunit C)
- CPSF6 (cleavage and polyadenylation specific factor 6)
- MVK (mevalonate kinase)
- SKA3 (spindle and kinetochore associated complex subunit 3)
- SSR3 (signal sequence receptor subunit 3)
- ZMYM2 (zinc finger MYM-type containing 2)
- VPS51 (VPS51 subunit of GARP complex)
- POLR3F (RNA polymerase III subunit F)
- CUL3 (cullin 3)
- ZFAND6 (zinc finger AN1-type containing 6)
- BTAF1 (B-TFIID TATA-box binding protein associated factor 1)
- KDM5B (lysine demethylase 5B)
- PSMA2 (proteasome 20S subunit alpha 2)
- DDX46 (DEAD-box helicase 46)
- DBNL (drebrin like)
- COPS4 (COP9 signalosome subunit 4)
- DTYMK (deoxythymidylate kinase)
- METTL3 (methyltransferase 3, N6-adenosine-methyltransferase complex catalytic subunit)
- LOC105372503 (uncharacterized LOC105372503)
- PSMB7 (proteasome 20S subunit beta 7)
- SKIC3 (SKI3 subunit of superkiller complex)
- NKX2-4 (NK2 homeobox 4)
- TCF3 (transcription factor 3)
- PSMC6 (proteasome 26S subunit, ATPase 6)
- PLA2G15 (phospholipase A2 group XV)
- EEF1A2 (eukaryotic translation elongation factor 1 alpha 2)
- GPATCH1 (G-patch domain containing 1)
- PSMA1 (proteasome 20S subunit alpha 1)
- USP37 (ubiquitin specific peptidase 37)
- C9orf40 (chromosome 9 open reading frame 40)
- ADGB (androglobin)
- METTL1 (methyltransferase 1, tRNA methylguanosine)
- XPNPEP1 (X-prolyl aminopeptidase 1)
- TP53RK (TP53 regulating kinase)
- PRPSAP1 (phosphoribosyl pyrophosphate synthetase associated protein 1)
- PHAX (phosphorylated adaptor for RNA export)
- PHF23 (PHD finger protein 23)
- POLD3 (DNA polymerase delta 3, accessory subunit)
- EXOC4 (exocyst complex component 4)
- STARD9 (StAR related lipid transfer domain containing 9)
- PSMB4 (proteasome 20S subunit beta 4)
- PNKP (polynucleotide kinase 3'-phosphatase)
- SEPHS1 (selenophosphate synthetase 1)
- MEMO1 (mediator of cell motility 1)
- DCTN1 (dynactin subunit 1)
- GMFB (glia maturation factor beta)
- RANBP9 (RAN binding protein 9)
- ATP6V1B2 (ATPase H+ transporting V1 subunit B2)
- ATP2A3 (ATPase sarcoplasmic/endoplasmic reticulum Ca2+ transporting 3)
- CSNK2A1 (casein kinase 2 alpha 1)
- PSMA6 (proteasome 20S subunit alpha 6)
- ENPP1 (ectonucleotide pyrophosphatase/phosphodiesterase 1)
- LOC105373961
- HESX1 (HESX homeobox 1)
- LANCL1 (LanC like glutathione S-transferase 1)
- COG4 (component of oligomeric golgi complex 4)
- PTPRC (protein tyrosine phosphatase receptor type C)
- ALDH9A1 (aldehyde dehydrogenase 9 family member A1)
- SUPT5H (SPT5 homolog, DSIF elongation factor subunit)
- AKR7A2 (aldo-keto reductase family 7 member A2)
- SSNA1 (SS nuclear autoantigen 1)
- DFFA (DNA fragmentation factor subunit alpha)
- AKAP9 (A-kinase anchoring protein 9)
- RBM12 (RNA binding motif protein 12)
- PSMA4 (proteasome 20S subunit alpha 4)
- PSMC3 (proteasome 26S subunit, ATPase 3)
- ARL6IP4 (ARF like GTPase 6 interacting protein 4)
- FAM50A (family with sequence similarity 50 member A)
- DBN1 (drebrin 1)
- GPD1L (glycerol-3-phosphate dehydrogenase 1 like)
- VPS13C (vacuolar protein sorting 13 homolog C)
- NACA2 (nascent polypeptide associated complex subunit alpha 2)
- PHACTR4 (phosphatase and actin regulator 4)

Gene list: Ca9-22
cell line derived from Oral Cavity Carcinoma Tumour (Cell Model Passports, SIDM00489)
Link: https://cellmodelpassports.sanger.ac.uk/passports/SIDM00489
